Organism: Homo sapiens
Source: ChEA3 tissue library, lymphatic
Content: genes co-expressed with the factor in samples of this tissue

Co-expressed genes (300):
SNCG CRTAP PALM SEPTIN5 KANK2 MSRB3 TCEAL4 PDGFC ROBO3 RADIL RAMP2 LHFPL6 PCDHB7 SGCE SORBS3 CD34 EFEMP2 ADGRA2 TMEM43 SBDS EFNB2 MXRA7 RHOJ CFL2 SCNN1B
DBNDD2 OLFML3 ECSCR NXPH3 SOX13 CYTH3 ZNF423 CTSF CAP2 GLRB NACAD FAXDC2 RIPPLY2 COX7A1 SCARA3 SMTN CYBRD1 DNAJB5 TCF7L1 GSTM5 PPP1R14A MYLKP1 PPP2CB PDLIM3 NFIX
SPEG LTBP3 ADAM33 ERF NRN1 PALMD FOXC2 PAM TMOD1 PDE1A ATN1 CPQ FHL1 MEOX2 TIMP2 HOXD8 NUDT4 SOX7 FBXL7 TCEAL9 DSTN LAPTM4A OSR2 TCEAL7 MFAP4
COLEC12 PNMA1 MARVELD1 RP11-481H12.1 IQCJ-SCHIP1 FMOD RAB23 ARAP3 TPM2 YBX3 TCEAL3 HMGCLL1 ARMCX1 BCL2L2 TRPC4 PHYHIP FAM229B FERMT2 SFRP1 GLT8D2 RBFOX2 TCEAL1 NEXN TMEM35A TGFB1I1
PLA2G4A MAOB LGI4 CHMP3 HEY2 PDZRN3 CASQ2 IRAG1 DYNC1I1 CSRP1 TRIP10 AC009336.19 MMP28 HRCT1 TMEM47 BCAM CRIP2 FXYD1 LIMA1 PARVA TMEM252 CHRDL1 FILIP1L MAPK3 PDLIM7
CAVIN3 NBL1 PRKAA2 PRKAG2 GNAI1 FBLIM1 PGM5 GPRC5B CAV2 HOXD9 DES AOC3 C1orf54 SMIM10 ZFPM2 XG DTNA NDN DPYSL3 HOXC10 IGFBP6 POGLUT3 TENT5B RAMP3 VIT
RASL12 ZFYVE21 LEPROT GJA4 PCYOX1 TPM1 PLN PCGF2 DLC1 NMNAT2 ALDH1A2 CPE NFE2L1 SH3D19 CNN1 ME3 COPZ2 CCN5 HSPB2-C11orf52 GATA2 ATP1A2 GIPC3 OGN EDIL3 RCAN2
ACTA2 SGIP1 ENTREP1 CCDC149 ITGB4 DCAF12L2 ITGA7 HSPB2 PPIC AC003682.17 MYLK ZCCHC14 S100A13 CFD PLAAT1 SEPTIN10 LRRC70 GINM1 ADGRL3 HSPB3 MXRA8 SH3BGR KLF4 GDF10 CSGALNACT1
ELN DOCK6 CALD1 FKBP7 CD9 ADCY5 ARHGEF37 HAPLN2 REEP1 RAB34 TBX18 DNAJC5G SMOC2 CPXM2 AC013461.1 RXRG MANBAL SLC66A1LP SYNM B4GAT1 RAPGEF4 CASKIN2 VAT1 CGNL1 SGCD
CCDC3 HSPB7 GSC PLEKHA4 DNALI1 FGFR1 KIF13A TUBAL3 SGCB SVIL SELP GALNT15 PRELP TEAD2 SNX7 ERG GAS6 DAB1 ARHGEF17 ZBTB47 NFIA LEPR SELENOM WWTR1 CITED2
CRYAB CTHRC1 LNP1 ANKRD29 EGR1 C1QTNF2 SORBS1 CYB5R3 PLAC9 DOK5 CIMAP1D SLC1A7 RAB9B NPTN ACKR3 RUNX1T1 HOXC9 TRIP6 GDF3 SELENOW HOXC6 MYOC RPL9P31 TMEM109 FBLN2
PCDHB4 TNS2 CXCL2 GPC3 SMARCD3 HERC2P2 CACHD1 SOX15 MFAP2 CTSK ARL2 KLF9 PLA2G5 GJC2 RASSF10 ATF3 PNCK EMCN FOXC1 ID3 HR TSPAN5 BTC FAM13C LRP5

Transcription factor: THRA (thyroid hormone receptor alpha)
